GO term: DNA-binding transcription activator activity
Species: Candida dubliniensis CD36
Database: Gene Ontology annotations
Description: A DNA-binding transcription factor activity that activates or increases transcription of specific gene sets.
Identifier: GO:0001216
Parent terms: is a DNA-binding transcription factor activity
Child terms with annotated genes: DNA-binding transcription activator activity, RNA polymerase II-specific (6)
Aspect: molecular function
Evidence codes: IEA electronic annotation

Genes annotated directly (2):
- MRR1 (Mrr1p): enables, IEA
- HAL9 (Hal9p): enables, IEA

Further genes annotated to more specific terms (6):
SWI6, SKN7, CAP1, HAP3, RFX1, ZCF19
